Organism: Mus musculus
Source: UniBind robust binding sites (part 8 of 9)
Method: ChIP-seq peaks with a well-placed motif match, within 1000 bases of a transcription start site; from most of the collection's experiments

Genes with a site, most supported first, continued:
AA914427, Gm49580, Mir185, Gm49588, 2510002D24Rik, Gm28539, B3gnt5, Camk2n2, Chrd, Gm49750, Gm49607, Liph, ENSMUSG00000087979, P3h2, Gm49636, Gm25375, Xxylt1, Tagln3, Dppa4, Abi3bp, Tmem45a, Gm15839, ENSMUSG00000097896, Gm26019, Cggbp1,
Gm9584, Vgll3, Samsn1, Gm37063, E330011O21Rik, Gm49570, Gm49708, Gm49709, Urb1, Ttc3, ENSMUSG00000116822, Lca5l, ENSMUSG00000096780, Dynlt1c, Tagap, Ccr6, Prr18, Mas1, ENSMUSG00000101639, Gm38551, Zfp54, 9330136K24Rik, Zfp947, Zfp213, Tnfrsf12a,
Cldn9, Gm16275, Caskin1, Rnf151, Baiap3, Haghl, Rgs11, Gm20468, Hmga1, Gm49774, ENSMUSG00000087387, Gm49804, Pacsin1, Gm49897, Def6, Gm49874, Tead3, ENSMUSG00000088022, ENSMUSG00000117084, ENSMUSG00000066170, ENSMUSG00000087693, Gm16195, Mdga1, Gm50017, ENSMUSG00000103207,
Gm50218, Pde9a, Gm50108, Rasal3, Gm50051, Zfp952, Morc2b, Rab11b, ENSMUSG00000090952, Kank3, Gm50037, B3galt4, Gm50335, H2-DMb2, Ager, Agpat1, C4b, Zbtb12, ENSMUSG00000073415, Mpig6b, Ly6g6e, Apom, Lta, Pou5f1, Ddr1,
ENSMUSG00000086867, 4833427F10Rik, Nrm, ENSMUSG00000087443, Gm8810, Gm20530, ENSMUSG00000092366, ENSMUSG00000092457, Gm20391, Rnf39, H2-M6-ps, Ubd, Or11a4, Or1o4, 9130008F23Rik, ENSMUSG00000073394, Gm25008, Rsph9, ENSMUSG00000117269, Mir6976, Rftn1, ENSMUSG00000117009, Adgre4, Zfp119b, Ebi3,
Shd, Efna5, ENSMUSG00000117060, Gm49937, ENSMUSG00000097282, 4930471L23Rik, Togaram2, Gm9316, Gm49984, Gm29052, Rpl21-ps7, ENSMUSG00000117611, Gm49979, Six2, Srbd1, 0610012D04Rik, Gm26612, Gm26682, Odad2, Gm35232, Gm7527, LOC118568368, Greb1l, Mir1b, Gm53018,
Gm29992, Gm50097, Ccdc178, Asxl3, Gm24432, Pkd2l2, Gfra3, Reep2, Gm50146, ENSMUSG00000091842, 3222401L13Rik, Pcdhga6, ENSMUSG00000103081, Pcdhgc5, Gm15336, Gm18371, Spink1, Mcc, Ccdc112, ENSMUSG00000088804, ENSMUSG00000086600, Prr16, Gm41724, Sncaip, Gm18087,
Megf10, Gm19500, Cd74, Arsi, Slc6a7, Apcdd1, Gm50128, Gm50171, Piezo2, Gm50352, Alpk2, Gm50247, Gm37643, Cidea, Cep192, 4930549G23Rik, ENSMUSG00000117889, ENSMUSG00000065922, Gm17943, Gm10532, ENSMUSG00000118004, Skor2, ENSMUSG00000073532, Gm18978, Pard6g,
Gm50209, ENSMUSG00000118012, Tmx3, ENSMUSG00000093346, Grk2, B4gat1, Gm50388, Gm50208, Kcnk7, Ehbp1l1, Tigd3, Gpha2, Pygm, Gm50151, Slc22a12, Gm14968, Ccdc88b, ENSMUSG00000024761, Gm24452, Eef1g, ENSMUSG00000064032, ENSMUSG00000100529, Ms4a6d, Or10v1, ENSMUSG00000090147,
Prune2, Gcnt1, Trpm6, ENSMUSG00000118047, C330002G04Rik, Gm16216, Gm34432, 1700048O14Rik, 4931403E22Rik, Glis3, ENSMUSG00000089993, Gm50425, ENSMUSG00000084512, Acta2, Ifit3, Htr7, Myof, Gm8717, Cyp2c53-ps, Gm23113, Golga7b, Mir5114, Pdzd7, Npm3, Gm15491,
Pitx3, Gm50339, Gm50302, Mir6407, Gm30381, 1700001K23Rik, Gucy2g, ENSMUSG00000110210, ENSMUSG00000087355, Gm37340, Sfmbt2, Il2ra, St8sia6, A930004D18Rik, ENSMUSG00000056329, Gm13377, Apbb1ip, Hnmt, Grin1, Mamdc4, Gm13358, Dipk1b, Col5a1, ENSMUSG00000085766, ENSMUSG00000098794,
Ncs1, ENSMUSG00000085224, Plpp7, St6galnac4, ENSMUSG00000085397, Gm13448, Gm43761, ENSMUSG00000081421, ENSMUSG00000106994, Lhx2, Gm25081, Nek6, Gm13467, Gm13481, Gm13491, ENSMUSG00000025201, Galnt13, Tanc1, Gm13593, Scn2a, Scn1a, Gm13613, ENSMUSG00000086699, Cybrd1, ENSMUSG00000085439,
6430710C18Rik, ENSMUSG00000086546, Gm13656, Gm13670, Ift70a2, Gm13726, Frzb, Fam171b, Ypel4, ENSMUSG00000083951, Syt13, Trp53i11, Gm13869, A930006I01Rik, Elf5, Gm24644, Wt1, Wt1os, Gm13914, Gm45346, Gm13936, Ano3, ENSMUSG00000085448, Scg5, Gjd2,
Gjd2os, Actc1dt, Gm13985, Gm29233, Pak6, Rpap1, Sptbn5, Tgm5, Ckmt1, Myef2, ENSMUSG00000053615, Gpat2, Mall, Fbln7, AI847159, A730036I17Rik, Il1a, ENSMUSG00000081888, Slc23a2, Gm14051, Bmp2, Plcb4, Pak5, Gm36967, Flrt3,
Gm11687, Snord17, ENSMUSG00000092758, Gm14159, Scrt2, Tcf15, ENSMUSG00000079001, 1700003F12Rik, Rpl5-ps2, Ggt7, Tgif2, ENSMUSG00000074629, Bpi, Adig, ENSMUSG00000104628, Ada, ENSMUSG00000086179, Wfdc8, Cd40, 1700025C18Rik, Cdh22, Gm17096, ENSMUSG00000086348, Cass4, ENSMUSG00000086114,
Gm14393, Ppp1r3d, Fam217b, Cdh4, Lama5, Birc7, Nkain4, Gm14341, Col20a1, C030034L19Rik, ENSMUSG00000102834, Impa1, Gm38151, ENSMUSG00000102699, Gm43674, Kcnmb2, Gnb4, Actl6a, Bbs12, Fgf2, Gm42752, Gm42753, Gm42751, Slc7a11, Gm37170,
Gm2447, Gm30292, Gm42898, Gm43804, Gm25132, Gm42608, Nbea, ENSMUSG00000083538, Pfn2, Lxn, Gm37558, B3galnt1, ENSMUSG00000087848, 4921511C10Rik, Gm37025, Lrrc71, Crabp2, Gm38392, Tmem79, Mir1905, Syt11, Gon4l, Gm43737, Efna4, Pbxip1,
Chrnb2, Gm23723, Gm43712, Lce3b, Crnn, Gm37913, S100a11, ENSMUSG00000084058, Gm42578, Setdb1, Gm43554, Gm22027, Gm20632, Ankrd34a, Lix1l, Pex11b, Gm42957, Gm22581, Gm42783, ENSMUSG00000053957, Gm43465, Gm43243, Gm43241, A230001M10Rik, Gm43245,
Gm42682, Gm43061, Gm42696, Gm42658, ENSMUSG00000104835, ENSMUSG00000105944, Eps8l3, Mybphl, Elapor1, Gm43157, Arsj, ENSMUSG00000105233, Gm43009, Gm43354, Lef1os1, ENSMUSG00000106268, Gm22322, Cxxc4, ENSMUSG00000076366, Gm18546, ENSMUSG00000105545, Gm567, Dnajb14, Dapp1, Unc5c,
ENSMUSG00000089737, ENSMUSG00000104903, Ttll7, Gm31739, ENSMUSG00000105698, 5730460C07Rik, Gm38139, Gm43314, Tox, Chd7, ENSMUSG00000080663, Atp6v0d2, Faxc, Epha7, 4933428C19Rik, ENSMUSG00000082008, ENSMUSG00000087730, Ccl27a, Msmp, 5730488B01Rik, Trmt10b, Coro2a, Col15a1, ENSMUSG00000061619, 4930522O17Rik,
Tal2, Gm12510, ENSMUSG00000086470, ENSMUSG00000094743, Mup14, Mup18, Zfp37, ENSMUSG00000086139, Acer2, ENSMUSG00000095898, L1td1, I0C0044D17Rik, Gm12681, ENSMUSG00000086096, Gm37253, Ttc22, Glis1, ENSMUSG00000092723, 4933424M12Rik, ENSMUSG00000082771, Agbl4, Lurap1, Gm12951, ENSMUSG00000070834, Ccdc24,
Artn, Gm23540, Gm12890, Hpcal4, Ago4, Clspn, Ccdc28b, Kpna6, Spocd1, Hcrtr1, ENSMUSG00000080597, Taf12, Snora44, ENSMUSG00000064949, ENSMUSG00000080615, Smpdl3b, Trnp1, Cnr2, Nbl1, Mir7020, ENSMUSG00000093180, Fam131c, Gm13135, Draxin, Mir7022,
Gm15969, Rpsa-ps12, Gm23405, Hes2, Gm13645, ENSMUSG00000084987, Prdm16, Mmp23, Mir200a, Mir200b, Ttll10, Gm13648, Isg15, Wdr46-ps, Mterf1b, ENSMUSG00000104656, ENSMUSG00000105864, Cfap69, ENSMUSG00000105705, ENSMUSG00000089244, Gm42451, Rpl31-ps21, ENSMUSG00000086729, Drc11l, 1700022A21Rik,
Gm26648, Gm22656, Actr3b, Kcnk3, Ucn, ENSMUSG00000107265, Gm10463, ENSMUSG00000106654, Gm43457, 4930478P22Rik, Afap1, ENSMUSG00000107307, Evc, Nsg1, Gm4754, Gm42552, Gm43182, Gm43181, Fam184b, 9630001P10Rik, Slc34a2, ENSMUSG00000090642, Gm10441, Nwd2, ENSMUSG00000104868,
Tlr6, Gm43628, ENSMUSG00000107050, Gm43775, Gm43795, ENSMUSG00000106735, Kit, Gm28865, Kdr, ENSMUSG00000106756, Gm31049, Adgrl3, Gm20121, Gm53044, Gm5717, Ugt2b38, Cxcl5, Gm43086, ENSMUSG00000088075, Cxcl2, Mir1961, Prdm8, ENSMUSG00000045238, Prkg2, Gm36793,
Gm42522, Gm43855, ENSMUSG00000106554, Ephx4, Gm42902, ENSMUSG00000090030, ENSMUSG00000072762, E130006D01Rik, Ccdc121rt3, Gm43759, Sgsm1, ENSMUSG00000085713, Gm17122, Gm43335, Dao, Mir7028, Gm9936, 4930401G09Rik, ENSMUSG00000090728, Gm42545, Med13l, Rph3a, ENSMUSG00000105795, Gm15842, Gm43661,
Gm37415, Gm32585, Gm42633, Tmem132b, Gm28616, Gm42885, Lat2, Gm43091, Upk3bl, Orai2, ENSMUSG00000098131, Gal3st4, ENSMUSG00000106127, Elfn1, Gm43704, Gm43195, ENSMUSG00000093344, Sdk1, Fscn1, BC030343, Gm43397, ENSMUSG00000075569, Gm23995, Gm43563, Cyp3a44,
Gm42788, Gm43152, ENSMUSG00000106764, Gm43129, ENSMUSG00000106734, Samd9l, Gm20714, Gm26814, Pon1, Dync1i1, 1700019G24Rik, Dlx6, Dlx5, Ica1, Gm43924, ENSMUSG00000098570, Tmem229a, Mir592, ENSMUSG00000104796, Flnc, Gm43029, ENSMUSG00000082036, Mir182, ENSMUSG00000087846, Cpa2,
ENSMUSG00000099073, Gm44296, ENSMUSG00000086922, Gm43800, Gm13862, Fam180a, Ptn, Ift56, Mir7670, 8030453O22Rik, Gm49885, Tas2r126, Gm25283, Aoc1l3, ENSMUSG00000107990, ENSMUSG00000107727, ENSMUSG00000085412, Hoxaas2, Hoxa10, ENSMUSG00000102373, Hottip, ENSMUSG00000099173, ENSMUSG00000099229, ENSMUSG00000081872, Prr15,
Scrn1, Ndnf, Gm8574, ENSMUSG00000092746, ENSMUSG00000104690, Rpl34-ps1, Gm1070, Gm20536, Gm37736, Gm26640, Gm44145, Cyp26b1, Rab11fip5, ENSMUSG00000106784, ENSMUSG00000107780, Gm5577, ENSMUSG00000108227, ENSMUSG00000108010, Vmn1r-ps26, Vmn1r43, Vmn1r42, Vmn1r50, Gm44123, Iqsec1, ENSMUSG00000107397,
Wnt7a, ENSMUSG00000108804, Gm45216, Trh, Gm15737, ENSMUSG00000107616, Gm44116, ENSMUSG00000108076, Ttll3, Fancd2os, Gm26982, Ghrl, Gm44033, Timp4, Cand2, Gm44206, Efcab12, ENSMUSG00000092625, Zfp422, ENSMUSG00000107434, Ret, ENSMUSG00000107791, Cacna1c, Il17ra, Cecr2,
Bid, Tuba8, 1700063H04Rik, Gm16557, Clec4a1, Clec4a3, Clec4a4, ENSMUSG00000107578, ENSMUSG00000065765, Kcna5, ENSMUSG00000106843, Gm19065, Gm21893, Klrb1c, Gm44000, Clec1a, Gm43982, Bcl2l14, Gm19434, Gm36582, Gm44401, Gm44069, Arhgdib, Eps8, Plekha5,
Recql, Golt1b, St8sia1, ENSMUSG00000107839, Kras, Gm15706, Gm15499, Fgfr1op2, Ints13, Gm17216, Bicd1, Gm29708, Gm20553, ENSMUSG00000107620, Lair1, Cdc42ep5, Gm44877, Rfpl4, Zfp583, ENSMUSG00000109080, Zfp582, Gm16306, Smim17, Aurkc, Gm44697,
Zfp773, Sult2a-ps3, Rpap3-ps1, Gm45409, Sae1, Gm29443, Strn4, Fkrp, Hif3a, Gm44561, Gm16175, Zfp109, Cadm4, Gm29763, Cyp2s1, Gm46015, Cyp2b10, Sertad3, Zfp59, Lgals4, Lgals7, Sipa1l3, Wdr87, Zfp940, Gm26554,
Tyrobp, Upk1a, Hamp, ENSMUSG00000104113, Gm45094, Gm45096, Gm30684, Gm22203, Cldnd2, Siglecl1, Cd33, Zfp819, Klk9, Mir7053, Napsa, Tead2, Cd37, ENSMUSG00000084519, Gm45564, Gm45437, Grin2d, ENSMUSG00000110060, Gm14377, Mrgprb11-ps, Gm37613,
Slc17a6, Tubgcp5, Gm44936, Gm38393, Snrpn, Snurf, Mir211, ENSMUSG00000109039, ENSMUSG00000109532, ENSMUSG00000108427, ENSMUSG00000108778, ENSMUSG00000089391, Gm44639, Gm45168, Kif7, Gm21057, Prc1, Alpk3, Platr32, Slc28a1, Ndufs6b, Homer2, Bnc1, ENSMUSG00000052779, Gm32850,
Mex3b, Tmc3, Gm45838, Gm44530, Cemip, Ctxnd1, AI314278, ENSMUSG00000054061, Tenm4, Kctd14, ENSMUSG00000108405, ENSMUSG00000097749, ENSMUSG00000109149, ENSMUSG00000091496, Gm23479, Gm44975, Map6, Gm44571, Or55b3, Or52u1, Or52n20, 1600010M07Rik, Gm23100, Gm15994, Gm45614,
Gm45615, B230311B06Rik, Il21r, Gm10155, Rabep2, Gm44856, Fimp1, Prrt2, ENSMUSG00000000486, ENSMUSG00000090460, Zfp747l1, Ctf2, Itgam, ENSMUSG00000108596, Gm44850, ENSMUSG00000108626, ENSMUSG00000088566, Cdcp3, Hmx2, Gm45671, Mki67, C030029H02Rik, Tcerg1l, ENSMUSG00000110115, Or13a19,
Gm15542, Pkp3, Gm19094, Tnnt3, Igf2, Kcnq1, ENSMUSG00000099240, Phlda2, Mrgpre, Stxbp2, Lrrc8e, Slc10a2, Gm45042, 9530052E02Rik, Col4a1, Col4a2, ENSMUSG00000109772, Gas6, Gm7669, Angpt2, Adam5, Adam32, Gm16933, Gm10689, ENSMUSG00000109674,
ENSMUSG00000109953, Gm9951, ENSMUSG00000110116, ENSMUSG00000110321, ENSMUSG00000081316, Zdhhc2, Gm16192, Fam149a, Helt, ENSMUSG00000110374, ENSMUSG00000100706, ENSMUSG00000109899, Gm45360, Tll1, Apela, Gm45886, Marchf1, Npy1r, 1700125H03Rik, ENSMUSG00000110594, Hapln4, Crlf1, Il12rb1, Slc5a5, Tmem221,
B3gnt3, Gm45735, Or1ab2, Mir28b, Gm7943, Gm45714, Zfp827, Gm45602, Rln3, Cacna1a, Mast1, ENSMUSG00000106513, Gm53040, Gm45727, Gnao1, Cfap263, Gm45258, 1600027J07Rik, Tk2, Terb1, Exoc3l, Carmil2, Nrn1l, Mir7074, Cdh3,
Has3, Gm38042, Gm45888, ENSMUSG00000105131, ENSMUSG00000080396, ENSMUSG00000076382, Dynlrb2, Cdyl2, Gm15684, Cibar2, ENSMUSG00000104484, Gm4316, Gm15775, Slc35f3, Casp12, Ddi1, Mmp13, Mir5618, Gm32014, ENSMUSG00000111648, ENSMUSG00000111212, Endod1, ENSMUSG00000111085, Gm22658, Gm24067,
Mir1900, ENSMUSG00000110915, ENSMUSG00000110759, Gm16164, ENSMUSG00000111275, Acad8, Thyn1, Gm48796, Jam3, Adamts15, St14, Gm27201, Fli1, Gm27163, Gm47785, Gm38217, ENSMUSG00000111059, Pknox2, Gm48717, Or8b8, ENSMUSG00000087047, 1700063D05Rik, ENSMUSG00000111167, Gm47327, ENSMUSG00000097617,
Foxr1, ENSMUSG00000110997, ENSMUSG00000110864, Mir34b, Mir34c, ENSMUSG00000032048, 4930550C14Rik, ENSMUSG00000087801, ENSMUSG00000097604, Gm47271, Gm33180, Celf6, Gm17853, Larp6, ENSMUSG00000095956, Gm34424, ENSMUSG00000088743, ENSMUSG00000093759, Igdcc4, Gm10646, Gm22229, Gm20509, Khdc3, Gm5745, Gm20649,
Bcl2l10, ENSMUSG00000111545, Mlip, ENSMUSG00000111335, ENSMUSG00000111423, Gsta2, Mto1, Gm17324, Gm26377, ENSMUSG00000091147, Gm46138, Gm47499, ENSMUSG00000111827, ENSMUSG00000097241, Gm37307, ENSMUSG00000111820, ENSMUSG00000111757, Gm37941, Cep162, Tbx18, ENSMUSG00000094179, Mthfsl, Gm17944, ENSMUSG00000081520, Pcolce2,
Gm16127, ENSMUSG00000056418, ENSMUSG00000101615, Clstn2, Gm28087, A4gnt, Gm37166, ENSMUSG00000100346, Tlr9, ENSMUSG00000102324, Gm23856, ENSMUSG00000088955, ENSMUSG00000093067, Fbxw24, Mir8107, Gm47950, Gm7780, ENSMUSG00000052724, Gm31410, Cx3cr1, Gm26448, ENSMUSG00000110730, Mir7090, Gm17157, Ackr2,
1700048O20Rik, Gm49343, Pomgnt2, ENSMUSG00000111873, Gm39465, Gm47136, Gm17020, Ccr1, Shroom4, Syp, Ccdc120, Pim2, Pcsk1n, Eras, Gm14635, Nyx, Jade3, ENSMUSG00000083290, Nkap, Gm37564, ENSMUSG00000089443, Firre, Mbnl3, Hs6st2, Mir351,
Mir503hg, AW822252, Zfp449, ENSMUSG00000099108, Gabre, F8a, Bgn, Renbp, Lage3, Gm4989, Gm25520, ENSMUSG00000083736, Gm25421, Dxz4, ENSMUSG00000083544, ENSMUSG00000088278, Prrg1, Mageb18, Pdk3, Ar, Awat2, Rtl5, Gm26952, ENSMUSG00000098262, Xist,
ENSMUSG00000081004, ENSMUSG00000099287, ENSMUSG00000099126, Rlim, Zdhhc15, Taf9b, Cysltr1, ENSMUSG00000081395, Rtl3, Rps6ka6, Chm, Nap1l3, Cldn34c4, Tceal5, Tceal9, ENSMUSG00000083445, ENSMUSG00000081349, Gm8061, Pak3, Capn6, ENSMUSG00000105967, Gm15074, Il13ra2, Lrch2, Tspyl2,
Mageh1, 9530051G07Rik, Foxr2, Gm8534, Kctd12b, Spin2c, Mbtps2, Klhl34, Vegfd, Piga, Gm17604, Glra2, ENSMUSG00000085880, ENSMUSG00000087677, Tlr8, Tlr7, Ddx3y, Sox17, ENSMUSG00000103067, Gm38319, Defb44-ps, Kcnq5, Gm6462, Gm37906, Mir5103,
ENSMUSG00000102336, Ptpn18, Gm37127, Gm28415, Gm37146, Mir6897, Gm33533, Gm37821, Snord89, Gm15832, ENSMUSG00000091937, ENSMUSG00000102985, Il1r2, Gm38070, Slc9a2, Gm37623, Gm5700, Gm28906, Dnah7b, Gm28319, ENSMUSG00000099135, Gm8419, ENSMUSG00000100007, Gm29670, Hecw2,
ENSMUSG00000087022, ENSMUSG00000104310, Aox4, ENSMUSG00000099719, Gm25502, Cd28, ENSMUSG00000085965, Gm37198, Gm29641, Zdbf2, ENSMUSG00000087561, ENSMUSG00000092705, 4933402D24Rik, Gm28981, Gm24788, Gm28927, Gm28926, Crygf, Map2, Unc80, ENSMUSG00000100319, 4933417E11Rik, Marchf4, Mir1928, ENSMUSG00000094768,
ENSMUSG00000093155, Fev, Cfap65, Des, Gm15183, ENSMUSG00000099996, Gm28385, Pax3, ENSMUSG00000099364, Scg2, Gm37886, Ap1s3, Gm29125, ENSMUSG00000101483, Ccdc195, Mir6344, ENSMUSG00000065055, ENSMUSG00000113880, Gm37959, Sp100, Gm17017, Gm28100, 2810459M11Rik, Htr2b, B3gnt7,
Gm28626, Nmur1, Gm37152, Gm37485, Efhd1, Gm15372, Gm15369, Ugt1a2, Glrp1, Platr5, ENSMUSG00000088371, Drc11, 4930434B07Rik, Gm28721, ENSMUSG00000103292, Col6a3, Mlph, Gm7776, Erfe, ENSMUSG00000101522, Gpc1, 9430060I03Rik, Kif1a, Gm18666, Gm7889,
St8sia4, B230216N24Rik, Gm28404, ENSMUSG00000054006, Cdh19, Gm28466, Inhbb, Gm38283, Gm15392, Gm38301, Map3k19, Gm37163, ENSMUSG00000101549, Cntn2, Pik3c2b, Gm19461, Mgat4e, Ascl5, ENSMUSG00000104145, Gm28556, Gm28501, Gm25663, Rgs1, Rgs18, Gm19087,
Gm46246, Gm29291, 4930452N14Rik, 4930532M18Rik, Gm29441, ENSMUSG00000087093, Gm37088, Tnr, Gm38039, Gm37529, Gm37653, Gm37634, Ankrd45, Tnfsf18, ENSMUSG00000092188, Gm37644, Gm29500, Sell, Gm16587, Gm37411, Gm32391, Gm37184, Gm38210, Gm16565, Gm37904,
Mir6347, Lrrc52, Gm37839, Rgs4, Gm37502, Uhmk1, 4930500M09Rik, Fcer1g, Gm9765, Cd244a, Mir7683, Cd48, ENSMUSG00000103083, ENSMUSG00000073492, Casq1, Slamf8, Ifi211, Or10aa3, ENSMUSG00000093132, Gm37280, ENSMUSG00000101746, ENSMUSG00000104126, Mixl1, Lefty2, ENSMUSG00000085563,
Degs1l, ENSMUSG00000102219, Cnih3, Gm16539, ENSMUSG00000089429, Gm5533, BC085271, 1700112H15Rik, Gm37849, Batf3, ENSMUSG00000088461, Kcnh1, ENSMUSG00000103597, Cd34, Myct1, Oprm1, Ipcef1, Gm48743, 4930598N05Rik, Gm16577, Plagl1, Gm8330, ENSMUSG00000112494, Gm48843, Gm37299,
Gm47760, Gm33104, Il20ra, ENSMUSG00000092051, Rps2-ps3, ENSMUSG00000110967, Gm29323, ENSMUSG00000097107, Gm26581, ENSMUSG00000097705, ENSMUSG00000097352, ENSMUSG00000081259, Mir6905, Gm18507, Themis, ENSMUSG00000110986, Gm48159, Gm47935, Calhm4, ENSMUSG00000111877, Gm48486, Mfsd4b2, ENSMUSG00000111620, ENSMUSG00000111665, ENSMUSG00000111131,
Armc2, 1700016J18Rik, Scml4, Gm29245, Gm47927, Gm48065, Gm47388, ENSMUSG00000098409, Gm48269, ENSMUSG00000112212, Gm49339, Lilrb4b, Lilrb4a, ENSMUSG00000112843, Pkib, Duxf4, Gm17148, ENSMUSG00000077090, ENSMUSG00000104762, Gm47594, Col13a1, Fam241b, Neurog3, Stox1, Tet1,
Gm26479, Lrrtm3, Gm18777, Gm29774, Tmem26, Gm48021, Gm15647, Gnaz, Gm5779, Gm26402, Gm867, Slc5a4a, Gm16240, ENSMUSG00000112721, Itgb2, Krtap10-33, Dnmt3l, ENSMUSG00000112433, C2cd4c, Shc2, Gm47163, Prss57, Palm, Misp, Mir6911,
Mir1982, Mir3057, Celf5, Gm47073, Eid3, Gm47253, 4930463O16Rik, ENSMUSG00000111487, ENSMUSG00000111514, Platr7, Rfx4, Gm24430, Stab2, Ascl1, ENSMUSG00000112222, Gm48144, Gm47993, Usp44, Gm48126, ENSMUSG00000065296, Gm4792, Mir7211, ENSMUSG00000089618, Gm47725, ENSMUSG00000094523,
Gm48427, Gm48428, Gm48521, Gm47579, ENSMUSG00000096586, Gm47101, Rassf9, Alx1, Gm36997, Gm15666, Gm29674, Myf6, Gm29685, Gm19005, Glipr1l2, Gm40765, Tspan8, Ptprr, Kcnmb4os1, Gm49344, ENSMUSG00000112711, 4933411E08Rik, ENSMUSG00000112470, ENSMUSG00000104443, Gm33677,
Mir763, Gm38289, Gm48591, Gm50454, D930020B18Rik, Gm48827, Sros1, Gm23819, Gm48815, ENSMUSG00000090036, Mip, ENSMUSG00000088393, ENSMUSG00000105001, Gm47540, Tmem198b, Or10i1-ps1, Or9r7, Tespa1, Gm12735, Inpp5j, ENSMUSG00000098503, ENSMUSG00000098948, Gm11961, Gm24958, ENSMUSG00000104880,
Mir7651, ENSMUSG00000084280, ENSMUSG00000083075, Gm12017, 4933406G16Rik, ENSMUSG00000083792, Gm12035, ENSMUSG00000096061, Gm12041, Gm20456, ENSMUSG00000085167, Bcl11a, ENSMUSG00000086439, Ccdc85a, Hbq1b, Fgf18, Lcp2, Insyn2b, Slit3, ENSMUSG00000081571, Gabrb2, Gm12147, Gm12153, 4930597A21Rik, Ebf1,
Gm37695, Gm12162, Sox30, Timd4, Tgtp1, Tgtp2, Or2o1, Or2y16, Gm12660, ENSMUSG00000093734, Gm25930, Il13, Pdlim4, Slc36a2, ENSMUSG00000081107, ENSMUSG00000086933, Hand1, Gm12246, Cfap144, ENSMUSG00000072902, Gm12262, ENSMUSG00000081262, Or2w25, ENSMUSG00000088950, ENSMUSG00000095136,
ENSMUSG00000088956, Kcnj12, Gm26964, ENSMUSG00000081340, ENSMUSG00000077457, ENSMUSG00000086674, Zfp286, C78197, Pik3r6, Chd3, Kdm6b, Efnb3, Atp1b2, Cldn7, Mgl2, Slc16a13, Gm21988, Rnasek, Mir7115, Gm12316, Gm12315, Slc25a11, Rnf167, Eno3, Nlrp1a,
Nlrp1c-ps, ENSMUSG00000096455, 9230020A06Rik, Gm24143, ENSMUSG00000089224, Atp2a3, ENSMUSG00000082405, Scarf1, Gm16075, Liat1, ENSMUSG00000024205, Trarg1, Tmigd1, Gm22772, ENSMUSG00000082550, Gm12732, Gm12733, ENSMUSG00000064540, Snord4a, Rab11fip4os1, ENSMUSG00000083395, C030013C21Rik, Gm17268, Fndc8, Slfn8,
Slfn2, ENSMUSG00000083161, Slfnlnc, Ccl4, Wfdc17, Gm11431, Smg8, Gm22883, Gm11489, ENSMUSG00000084796, Mir142b, Mir142, Gm11505, Elobl, ENSMUSG00000077706, Spata20, Gm11541, Col1a1, ENSMUSG00000099107, ENSMUSG00000099133, Mir196a-1, Hoxb9, Mir10a, Hoxb2, Hoxb1,
ENSMUSG00000087117, Mir6927, Gm11614, Plxdc1, Arl5c, Gm11632, Mir5119, Lrrc3c, Csf3, ENSMUSG00000088485, Krtap2-20, Hap1, Hcrt, Cntnap1, Ccr10, Gm11617, Gm25475, Aarsd1, Sost, Gm20659, Ppy, Lsm12, ENSMUSG00000081677, Wnt3, Gm11659,
ENSMUSG00000106014, Gm11646, ENSMUSG00000088702, Strada, Tcam1, Cd79b, Gm11707, C330019F10Rik, Mir6932, Cacng4, ENSMUSG00000098991, ENSMUSG00000045065, Abca9, ENSMUSG00000085985, 1700092K14Rik, Cd300c, Cd300ld, Cd300c2, Cd300ld3, Cd300e, Otop3, Evpl, Zacn-ps, ENSMUSG00000064588, Ube2o,
Snord1a, Snord1b, Mgat5b, Gm34418, ENSMUSG00000054418, Timp2, C1qtnf1, Mir6934, Ppp1r27, Gm17178, Cbr2, Gm11774, Mir7236, Gm11866, ENSMUSG00000082947, Gm45925, Gm48001, Gm20348, 1700022H16Rik, Gm22845, Gm38407, Gm48886, Rad51ap2, ENSMUSG00000097627, Gm35208,
Gm4804, Gm48584, Gm18114, Gm25821, Gm4425, Gm47437, Gm9318, ENSMUSG00000113669, Gm29968, Gm48080, Gm6993, ENSMUSG00000112569, ENSMUSG00000112865, Hdac9, Prps1l1, ENSMUSG00000113792, ENSMUSG00000105488, Dgkb, Gm24069, Gm17056, Gm47012, ENSMUSG00000113420, Gm1818, Coch, Gm47552,
ENSMUSG00000093322, ENSMUSG00000095590, Gm25917, Gm19990, Pax9, Sstr1, Gm18113, Gm3086, Trim9, ENSMUSG00000112945, ENSMUSG00000113302, Tomm20l, ENSMUSG00000114028, Six6, Gm26709, Cdc50b, 2210039B01Rik, ENSMUSG00000112784, Gpx2, ENSMUSG00000112003, ENSMUSG00000111903, Gm17194, Gm47752, Gm47852, Mir3067,
Adam21, Ttc9, ENSMUSG00000113881, Gm48709, ENSMUSG00000113249, Gm15745, 4930473H19Rik, Dio2, Gm26512, ENSMUSG00000086689, Gpr65, Gm47567, Gm47132, Gm47196, Gm40557, Gm48382, Gm20702, Slc24a4, Gm16339, Prima1, Ifi27l2a, Gm47267, Gm28577, Serpina3c, Serpina3f,
Clmn, Tunar, D430019H16Rik, Eml1, Evl, Gm16596, ENSMUSG00000113396, Mir345, ENSMUSG00000098709, ENSMUSG00000089517, B830012L14Rik, Mir487b, Mir381, ENSMUSG00000099224, 3110009F21Rik, 1700001K19Rik, 4930595D18Rik, Gm266, Gm48248, Gm15995, Gm19195, Pld4, Gpr132, Mta1, Ighg3,
Gm38203, ENSMUSG00000103033, ENSMUSG00000102524, ENSMUSG00000105438, ENSMUSG00000102528, Ighv1-47, Ighv1-53, ENSMUSG00000094787, Vipr2, ENSMUSG00000093765, ENSMUSG00000101814, Dnah11, Sp8, Tmem196, ENSMUSG00000096107, Calm5, Akr1c12, Gm47507, Gm46401, Gm48327, ENSMUSG00000088609, Gpr137b-ps, Gm48445, Gm48455, ENSMUSG00000078141,
Prl2c3, Prl2c2, Gpr137b, Gng4, Gm48017, Gm48503, Gm48776, Epdr1, Aoah, Or2b6, Mir1983, Pom121l2, Vmn1r-ps128, 4930557F10Rik, 4930586N03Rik, ENSMUSG00000082558, Scgn, Gm53019, Gm22013, Gm11352, Prl6a1, Foxq1, ENSMUSG00000087220, Serpinb9c, Gm11386,
Serpinb6c, Gm8231, Gm48629, Gm48706, Ly86, ENSMUSG00000114665, Gm47754, Bmp6, Tfap2a, Gm47067, Sycp2l, Gm48570, Gm48569, ENSMUSG00000085759, Cd83, ENSMUSG00000113553, Gm8513, ENSMUSG00000089211, Gmpr, Wnk2, ENSMUSG00000091383, ENSMUSG00000106200, Gm26651, Sncb, Unc5a,
Prr7, Mir6944, Dbn1, Pitx1, ENSMUSG00000110477, Tgfbi, Gm22777, Gm48432, 4930455J16Rik, Gm47947, Gm47423, Spata31d1a, Gm48397, ENSMUSG00000096212, ENSMUSG00000113626, Gm3604, ENSMUSG00000095876, ENSMUSG00000096098, Mir27b, Mir23b, Mir3074-1, Mir24-1, Gm30709, Fam240b, Zfp998,
Krabd5, 4930525G20Rik, ENSMUSG00000051805, ENSMUSG00000113909, Irx4, Slc6a19, ENSMUSG00000090004, Zfp72, ENSMUSG00000074800, Mir682, Gpr150, Pou5f2, ENSMUSG00000114639, ENSMUSG00000114372, Gm55122, LOC118568041, Gm37054, Atp6ap1l, Rasgrf2, Dmgdh, Bhmt2, AW495222, Gm36991, Pde8b, F2rl1,
Gm48609, Plp2rt, Rps18-ps4, Gm34388, Gm21976, Foxd1, ENSMUSG00000114414, ENSMUSG00000097828, ENSMUSG00000114282, Gm26559, Gm18413, Naip5, Naip6, Marveld2, Rnf180, ENSMUSG00000114475, Elovl7, ENSMUSG00000098836, ENSMUSG00000099323, Rab3c, Gapt, ENSMUSG00000109853, Gm15288, Gpx8, 4921509O07Rik,
Gm47040, Gm48300, Anxa2r2, ENSMUSG00000079391, Gm3248, Gm16741, Fam107a, Gm8416, Fhitos, Gm48595, Gm48601, Cadps, Sntn, ENSMUSG00000114390, Gm48320, Gm48321, Ube2e1, ENSMUSG00000083606, ENSMUSG00000095087, ENSMUSG00000084940, Zfp503, 4930519K11Rik, Gm17105, Dlg5, ENSMUSG00000048628,
Zmiz1, ENSMUSG00000114922, ENSMUSG00000098609, Gm18578, ENSMUSG00000109849, Gm49252, ENSMUSG00000057606, ENSMUSG00000115120, Galnt15, 3425401B19Rik, Gm28651, Gm15512, A630023A22Rik, Gm24998, Gm49203, ENSMUSG00000115431, Sncg, Gm17110, Gm49025, ENSMUSG00000098696, Rgr, Lrit2, ENSMUSG00000089021, Gm32857, ENSMUSG00000088769,
4930527F14Rik, Gm41144, Gm49134, Gm49136, Gm49137, Gm35166, Gm49004, Gm49307, ENSMUSG00000114991, Gm49120, ENSMUSG00000087756, Otx2os1, Gm49154, Pnp2, Rnase1, Ear14, Rnase2a, Gm49245, ENSMUSG00000115827, Slc39a2, Trav13-2, ENSMUSG00000089469, Traj52, Traj51, Traj33,
Traj32, Traj24, Traj23, ENSMUSG00000115270, Mir6948, Slc7a8, ENSMUSG00000093452, Gm49020, Adcy4, Nfatc4, Rnf17, Gjb6, Gm9012, Gm17109, Phf11a, ENSMUSG00000101797, Gm49298, Gm37820, ENSMUSG00000096402, Serpine3, Defb30, Mir598, Msra, Gm26225, ENSMUSG00000114658,
Fzd3, ENSMUSG00000114618, ENSMUSG00000098365, ENSMUSG00000080432, Gm20667, Hr, 2410012E07Rik, Gm16549, Gm49293, Gm49295, Cysltr2, Gm49200, Siah3, Gm25517, ENSMUSG00000115092, Gm49001, Gm49002, Gm6994, Pcdh17, Gm48922, Gm9275, ENSMUSG00000115225, Dach1, Gm41230, Gm22970,
Scel, Gm24207, 4930449E01Rik, Gm48970, Gm18580, Gm32093, Gm49768, ENSMUSG00000097903, ENSMUSG00000115835, Slc15a1, Gm49093, Gm8139, Capsl, Spef2, Gm8174, Rxfp3, Gm24844, ENSMUSG00000115441, Gm17756, Gm49116, Cdh18, ENSMUSG00000115204, ENSMUSG00000115554, Gm49296, ENSMUSG00000107924,
Snord123, Gm32618, ENSMUSG00000115140, Gm49088, ENSMUSG00000115829, ENSMUSG00000088786, Fbxo43, Gm9501, Gm49224, Snx31, ENSMUSG00000115621, Gm35248, ENSMUSG00000115547, Fzd6, ENSMUSG00000097875, ENSMUSG00000084562, ENSMUSG00000115230, Rspo2, Csmd3, Gm49186, Gm18152, Gm49036, 4930478E11Rik, ENSMUSG00000061490, Gm22521

Transcription factor: Rxra (retinoid X receptor alpha)
